GO term: positive regulation of actin filament polymerization
Species: Rattus norvegicus
Database: Gene Ontology annotations
Description: Any process that activates or increases the frequency, rate or extent of actin polymerization.
Identifier: GO:0030838
Synonyms: positive regulation of actin polymerization; up regulation of actin filament polymerization; up-regulation of actin filament polymerization; upregulation of actin filament polymerization
Parent terms: is a regulation of actin filament polymerization; is a positive regulation of protein polymerization; is a positive regulation of cytoskeleton organization; is a positive regulation of supramolecular fiber organization
Regulates: positively regulates actin filament polymerization
Child terms with annotated genes: negative regulation of barbed-end actin filament capping (4)
Aspect: biological process
Evidence codes: IBA biological aspect of ancestor; IDA direct assay; IEA electronic annotation; IMP mutant phenotype; ISO sequence orthology; ISS sequence or structural similarity

Genes annotated directly (13):
- Mrtfa (myocardin related transcription factor A): involved in, IMP PMID:31928221
- Rhoa (ras homolog family member A): involved in, IMP PMID:17369454
- Nck1 (NCK adaptor protein 1): acts upstream of or within, ISO | involved in, IEA; ISO
- Pfn2 (profilin 2): acts upstream of or within, ISO | involved in, IEA; ISO
- Baiap2l1 (BAR/IMD domain containing adaptor protein 2 like 1): involved in, ISS; IBA; ISO
- Fer (FER tyrosine kinase): involved in, ISS; IEA; ISO
- Icam1 (intercellular adhesion molecule 1): involved in, IDA PMID:17662049
- Cttn (cortactin): involved in, IMP PMID:18768925; IEA; ISO
- Cdc42ep2 (CDC42 effector protein 2): involved in, IBA; ISO
- Evl (Enah/Vasp-like): involved in, IBA; ISO
- Myo1c (myosin 1C): involved in, IMP PMID:22918957
- Actr3 (actin related protein 3): involved in, IMP PMID:18256280
- Vasp (vasodilator-stimulated phosphoprotein): involved in, IBA; IEA; ISO

Genes annotated directly: involved in, IEA; ISO (9):
- Arf6 (ARF GTPase 6)
- Csf3 (colony stimulating factor 3)
- Pycard (PYD and CARD domain containing)
- Snx9 (sorting nexin 9)
- Fchsd2 (FCH and double SH3 domains 2)
- Ccl11 (C-C motif chemokine ligand 11)
- Carmil1 (capping protein regulator and myosin 1 linker 1)
- Fchsd1 (FCH and double SH3 domains 1)
- Nck2 (NCK adaptor protein 2)

Genes annotated directly: acts upstream of or within, ISO (11):
- Arpc2 (actin related protein 2/3 complex, subunit 2)
- Dlg1 (discs large MAGUK scaffold protein 1)
- Fmn1 (formin 1)
- Grb2 (growth factor receptor bound protein 2)
- Kirrel1 (kirre like nephrin family adhesion molecule 1)
- Map3k1 (mitogen-activated protein kinase kinase kinase 1)
- Mlst8 (MTOR associated protein MLST8)
- Mtor (mechanistic target of rapamycin kinase)
- Nphs1 (NPHS1 adhesion molecule, nephrin)
- Rac1 (Rac family small GTPase 1)
- Rictor (RPTOR independent companion of MTOR, complex 2)

Genes annotated directly: involved in, ISS; ISO (5):
Alox15, Lmod1, Lmod2, Prkce, Ptk2b

Genes annotated directly: involved in, ISO (8):
Ccl21, Ccl24, Bag4, Cracd, Bin1, Nckap1, Pfn1, Nckap1l

Genes annotated directly: involved in, IBA (4):
- Baiap2 (BAR/IMD domain containing adaptor protein 2)
- C3h15orf62 (similar to human chromosome 15 open reading frame 62)
- Cdc42ep1 (CDC42 effector protein 1)
- Cdc42ep4 (CDC42 effector protein 4)

Further genes annotated to more specific terms (2):
- Washc2c (WASH complex subunit 2C)
- Carmil2 (capping protein regulator and myosin 1 linker 2)
